DisGeNET Gene-Disease Associations
Organism: Homo sapiens
Source: Harmonizome
Gene-disease associations sourced from curated repositories, GWAS catalogues, animal models and the scientific literature

Subsarcolemmal Accumulations Of Abnormally Shaped Mitochondria: ISCU, PNPT1, POLG, SLC25A4, TWNK, TYMP
  An abnormally increased number of mitochondria in the cytoplasma adjacent to the sarcolemma (muscle cell membrane), whereby the mitochondria also possess an abnormal morphology. (Human Phenotype Ontology, HP_0003548)
Congenital Esotropia: TYR, TYRP1
Neural Hearing Loss: ATP6V1B1, CA1, CA2, GH1, SLC19A2, SUCLA2
Subclinical Diabetes: CRP, IAPP
D-Glyceric Aciduria: GLYCTK
Toxemia Of Pregnancy: AGT, ATP6AP2, CAD, IGF2, PDE5A, TGFB1
  Pregnancy-induced toxic reactions of the mother that can be as harmless as slight Maternal hypertension or as life threatening as Ecplamsia. (Human Phenotype Ontology, HP_0100603)
Desquamative Gingivitis: MMP9
Congenital Glenoid Dysplasia: PDGFB
Myxoid Leiomyoma: ALK
S-Adenosylhomocysteine Hydrolase Deficiency: AHCY, GNMT, MAT1A
Arthralgia: ESR1, GNPTAB, SLC6A4, TNF
  Joint pain. (Human Phenotype Ontology, HP_0002829)
Familial Osteochondritis Dissecans: ACAN, CYP2E1, IL6, RNASE3, TPI1
Acroosteolysis Of Distal Phalanges (Feet): LMNA, ZMPSTE24
Unilateral Cataract: BCOR, BMP4
Scapular Exostoses: EXT1, EXT2
  The presence of multiple exostoses on the scapula. An exostosis is a benign growth the projects outward from the bone surface. It is cappped by cartilage. (Human Phenotype Ontology, HP_0000918)
Placenta, Retained: BMPR2, GPX1, HOXD13
Plexiform Ameloblastoma: CTNNB1, MDM2, PCNA
Nodular Heterotopia: FLNA, HNRNPK
Reticular Retinal Dystrophy: PRPH2
Prostatic Disorders (Excl Infections And Inflammations): CYP19A1, VDR
Residual Schizophrenia: BDNF, GCLM, GPX1, HTR2A
Progressive Congenital Scoliosis: PLOD1, PTCH1, SEMA6A, STAC3
  A progressive form of scoliosis with congenital onset. (Human Phenotype Ontology, HP_0008458)
Torsion Of Ovary: ALB, CRP, CYP17A1, FSHR
Compound Nevus Of Skin: ALK, BRAF
Glycoprotein Storage Disease: NEU1
Recurrent Laryngeal Nerve Paralysis: FGF2
Alpha-Aminoadipic Semialdehyde Deficiency Disease: AASS
Mononeuritis Multiplex: DSP, IDH1, IDH2, MPO
Skin Fragility-Woolly Hair Syndrome: DSP
Psychological Disturbance: ACAD8, TTR
